# MUSK (muscle associated receptor tyrosine kinase)

Organism: Homo sapiens
Source: KEA3, mentha library
Content: binding partners from mentha

Interacting proteins (11):
- FKBP5 (FKBP prolyl isomerase 5)
- HSP90AB1 (heat shock protein 90 alpha family class B member 1)
- DNAJC13 (DnaJ heat shock protein family (Hsp40) member C13)
- HSP90AA1 (heat shock protein 90 alpha family class A member 1)
- CDC37 (cell division cycle 37, HSP90 cochaperone)
- SYNE1 (spectrin repeat containing nuclear envelope protein 1)
- RBSN (rabenosyn, RAB effector)
- STYX (serine/threonine/tyrosine interacting protein)
- ADAM30 (ADAM metallopeptidase domain 30)
- PDZRN3 (PDZ domain containing ring finger 3)
- ILKAP (ILK associated serine/threonine phosphatase)
